Disease: autosomal recessive nonsyndromic deafness 106
Species: Homo sapiens
Database: Rat Genome Database disease ontology annotations
Description: An autosomal recessive nonsyndromic deafness that has material basis in homozygous mutation in the EPS8L2 gene on chromosome 11p15.
Identifier: DOID:0080261
Synonyms: autosomal recessive deafness 106; DFNB106; EPS8L2-related condition; EPS8L2-related disorders; hearing loss, autosomal recessive 106
Parent terms: is a autosomal recessive nonsyndromic deafness
Evidence codes: IAGP association of genotype and phenotype

Genes annotated directly (2):
- EPS8 (EGFR pathway substrate 8, signaling adaptor): IAGP from ClinVar PMID:25741868
- EPS8L2 (EPS8 signaling adaptor L2): IAGP from ClinVar; IAGP from OMIM; IAGP from ClinVar PMID:17576681; 3 more
